Organism: Homo sapiens
Source: CellMarker 2.0
Tissue: Vagina
Condition: normal

Marker genes (2):
- LORICRIN (loricrin cornified envelope precursor protein): experiment (PMID 22612601)
- Stratifin: experiment (PMID 22612601)

Cell type: Vaginal cell, Vagina
Papers: Efficacy of several candidate protein biomarkers in the differentiation of vaginal from buccal epithelial cells. Journal of forensic sciences 2012 (PMID 22612601)
